intermediate stratum of r6Tr
Mus musculus, Enrichr library Allen Brain Atlas

Set type: genes expressed above or below the brain average in a brain structure
Resource: http://www.brain-map.org/

Up-regulated or higher (301):
Aanat, Acad11, Acbd3, Adam33, Adam7, Adam9, Adamts3, Aen, Agps, Aktip, Alms1, Als2cl, Angptl2, Ankrd35, Anxa2, Apobr, Asb14, Aspg, Atic, Atp5mf, B3galt5, Bckdk, Blmh, Blvra, Bpifc,
Btbd2, C11ORF73, C15ORF43, C2cd2, C5ORF47, C9ORF173, Ca1, Calcb, Capn2, Casp14, Cavin1, Ccdc42, Ccdc68, Cd109, Cd151, Cd55, Cdk2ap1, Cdx2, Cep290, Chat, Chpf, Cldn14, Col14a1, Comtd1, Cpne1,
Cpvl, Crbn, Creb3l2, Crebl2, Crygb, Crygn, Csnk1g2, Cyp7a1, Dcp2, Dcun1d4, Ddx51, Ddx52, Dgcr2, Dhrs13, Dipk1a, Dis3, Dmrt3, Dnajc25, Dnmt3a, Dscc1, Dtd1, Eci2, Eda2r, Ehf, Eif4b,
Eif5, Elmod2, Entpd3, Epc2, Ephb2, Esyt1, Fam120b, Fastkd1, Fbln7, Fbxo5, Fermt3, Fgf20, Fmo3, G6pc2, Gadd45gip1, Galnt12, Galr2, Gbx2, Gem, Gfus, Gga3, Ghsr, Gja3, Glis2, Glra4,
Gmpr, Gne, Gp6, Gpaa1, Gpr107, Gpr137, Gpr157, Gsc, Gsdmd, Gsdme, Gstm3, Hars1, Hdx, Hjurp, Hoxc11, Hpd, Hspb2, Hspb8, Idua, Il7, Ino80d, Itga3, Itgax, Itpr3, Kcnd1,
Kcnj1, Kcnj14, Kcnq4, Kctd15, Khk, KIAA0430, Klhdc7a, Klhl8, Krt13, Lats1, Lin54, Lipe, LOC390937, Lrp2, Lrrc27, Lrrtm2, Lrsam1, Lsg1, Lsm3, Lsm4, Lysmd1, Lyzl6, M6pr, MAGEA11, Mbnl1,
Mettl14, Mfsd1, Mmp21, Mmrn2, Mogs, Mrgprf, Mrpl10, Mrpl20, Mrpl22, Mrpl47, Mrps2, Mrps22, Mrps35, Msh2, Mtap, N4bp2, Nap1l4, Neurog3, Nrf1, Nherf2, Ninj1, Nkrf, Nod1, Nr1h2, Nr2c2ap,
Nup54, Ooep, Or13g1, P2rx6, P2ry2, Pacrg, Pappa, Parp16, Pax8, Pcyox1l, Pdgfd, Pex14, Pfn3, Phox2b, Pigo, Pigz, Pkp1, Plcb3, Plcd4, Plekhn1, Pms1, Pnkd, Popdc3, Ppl, Prss37,
Pstk, Ptcd2, Ptprcap, Pus7l, Qtrt2, Rarres1, Rbm11, Rfk, Rnaseh2a, Rnd2, Rpp14, Rtn2, Sacm1l, Saxo6, Scamp1, Scamp3, Scaper, Scgb3a1, Sdf2, Sdr39u1, Sec14l4, Sec31a, Sema3c, Senp5, SERPINA3,
Sftpc, Sfxn5, Sgca, Siah3, Sigmar1, Sit1, Slbp, Slc11a2, SLC22A24, Slc27a2, Slc37a4, Slc39a11, Slc4a8, Slc7a7, Slc9a8, Slc9d1, Slco2b1, Smad6, Sms, Snip1, Sowahd, Spata9, Spdya, Spink5, Stat3,
Steap4, Stk31, Surf2, Sv2c, Syncrip, Syt3, Tas1r3, Tcirg1, Tekt5, Tigd3, Tigd4, Tlx1, Tm2d1, Tmem102, Tmem207, Tmem80, Tmem86b, Tnk2, Tnni1, Trarg1, Trex2, Trim72, Ttbk2, Ttk, Ttc9c, Tti2,
Tubb4a, Tyms, Tyw2, Ube2r2, Ublcp1, Ubr1, Urb2, Utp6, Vwa2, Wdr5b, Wdr81, Wnt2b, Wnt4, Yars1, Zbtb1, Zbtb25, Zdhhc1, Zfp511, Zfp618, Zfp654, Zmym1, ZNF444, ZNF502, ZNF519, ZNF764

Down-regulated or lower (300):
1700024G13Rik, Abcb7, Acsl4, Acss1, Acvr2a, Acyp1, Adsl, Agmo, AKR1C4, Akt2, Aldh6a1, Alg3, Alkbh7, Alox12, Ankrd44, Apold1, Aqr, Arl11, Arl4a, As3mt, Aspn, Atg13, Bex4, Bicdl2, Bpifb2,
C10ORF32, C11ORF91, C16ORF91, C16ORF96, C1ORF189, C1qc, C1qtnf2, C1QTNF9B, C2ORF73, C3ar1, C3ORF52, C8ORF76, C9ORF135, Casp2, Casp7, Catsperg2, Cav3, Ccbe1, Ccl25, Ccn1, Ccnd2, Ccng1, Ccnyl1, Cd19, Cd300e,
Cdc42ep2, Cdc6, Ces4a, Chd1, Cldn18, Cldn8, Cnga4, Cntnap3, Col8a2, COMMD3-BMI1, Cpne7, Crip1, Crym, Csf2ra, Ctsg, Cwf19l1, Cxcl12, Cybb, CYP4F12, Cyp7b1, Cys1, Cyyr1, Dapk1, Dapp1, Dcst1,
Dnase1l3, Eif4ebp1, Emp3, Enoph1, Enpp3, Epor, Epsti1, Ereg, Erg, F3, Fam107a, Fam162b, Fancc, Fancl, Fblim1, Fbxo48, Fbxw4, Fcer1g, Fcgr2b, Fcsk, Fermt1, Ffar3, Fgf3, Fndc8, Fos,
Frmpd2, Fshr, Fxyd1, Gemin4, Glce, Gldc, Gnpnat1, Gpr132, Gpr146, Gpr15, Gpr20, Gpr26, Gprc6a, Gpx7, H13, Hk3, Hoxb1, Hpdl, Hyal4, Icam2, Ifitm3, Igfbp1, Irx1, Kcne3, Kcng3,
Kcnh6, Kdm3a, Kif2c, KIF4A, Klf4, Klk12, Krt40, Lama4, Lamp3, Lcn10, Lcn6, Lgr6, Llgl2, LOC100505767, LOC102288414, LOC730159, Lrg1, Lrrc3b, Lsm11, Lsr, Lyg2, Lyplal1, Lysmd3, Lzic, Mad2l1,
Maob, Marcksl1, Marveld1, Matn4, Mcfd2, Mcm3, Mmp14, Mpped2, Mpzl3, Mrpl14, Myo1b, Myod1, Myom3, Ncapg, Ncoa3, Nfkbil1, Nnmt, Nos3, Npff, Nr3c1, Nrap, Nubp2, Nupr1, Oit3, Olah,
Opn1mw, Opn3, Or51d1, Or52i2, OR5J2, Or6a2, Osbpl3, Osgep, Pank3, Pcca, Pcdha2, Pcdhga6, Pcdhga7, Pdcd1lg2, Pdx1, Pla1a, Plb1, Plpp2, Pnliprp2, Pnma2, Pnpla1, Polr1g, Polr3f, Pon2, Ppp1r11,
Pprc1, Prox1, Prr14, Prrc1, Prss33, Prss57, Psmb10, Ptk2, Rai14, Rangrf, Rbbp8, Rbm4b, Rbpms, Rcn3, Rdh5, Rgma, Rgs8, Rhbdl1, Ripor2, Rnf169, Rnf2, Rtl6, Rtp2, Sap30bp, Scarf1,
Scn7a, Selenov, Sergef, Serpina7, Sh3bp2, Sh3yl1, Shisa2, Slc12a7, Slc14a2, Slc1a3, Gda, Slc25a18, Slc25a35, Slc25a38, Slc26a11, Slc2a13, Slc35f4, Slc46a2, Slc4a1ap, Slc66a2, Slc9a3, Slco2a1, Smad2, Smagp, Smc1b,
Smtn, Smtnl2, Snx33, Spag8, Spns3, Srsf9, Suclg2, Sytl4, Taf9b, TAS2R16, Tbc1d21, Tent5b, Tgfb1, Tinagl1, Tmem119, Tmem168, Tmem200a, Tmem47, Tmem95, Tom1l1, Tpd52, Tpsg1, Trpc3, Trpc7, Ttll6,
Twist2, Txndc12, Txndc2, Ube2t, Ucma, Ugt2a2, Unc5d, Unk, Utp23, Vwa3a, Wdr5, Wdr64, Wfdc1, Wipf1, Wt1, Xpo1, Xrcc4, Zbtb8a, Zbtb8b, Zfp354a, Zfp865, ZNF644, ZNF658, ZNF7, Zpld1
